Organism: Homo sapiens
Source: miEAA, miRWalk GO mature

microRNAs (29):
hsa-miR-92a-3p hsa-miR-29b-3p hsa-miR-302b-3p hsa-miR-423-5p hsa-miR-200c-3p hsa-miR-183-5p hsa-miR-562 hsa-miR-429 hsa-miR-320a-3p hsa-miR-324-3p hsa-miR-1-3p hsa-miR-133a-3p hsa-miR-143-3p hsa-miR-18a-5p hsa-miR-29c-3p hsa-miR-331-3p hsa-let-7g-5p hsa-miR-124-3p hsa-miR-200b-3p hsa-miR-18a-3p hsa-miR-122-5p hsa-miR-203a-3p hsa-miR-378a-3p hsa-miR-484 hsa-miR-26b-5p
hsa-miR-218-5p hsa-miR-193b-3p hsa-miR-155-5p hsa-miR-21-5p

microRNA set: GO0043589 skin morphogenesis
